axonemal dynein complex
Bos taurus, Gene Ontology annotations

A dynein complex found in eukaryotic cilia and flagella; the motor domain heads interact with adjacent microtubules to generate a sliding force which is converted to a bending motion.

Identifier: GO:0005858
Parent terms: is a dynein complex; part of axoneme
Child terms with annotated genes: inner dynein arm (4); outer dynein arm (6)
Aspect: cellular component
Evidence codes: IEA electronic annotation; ISS sequence or structural similarity

Genes annotated directly (1):
- DNAI7 (dynein axonemal intermediate chain 7): part of, ISS

Genes annotated directly: part of, IEA (9):
DRC1, DNAI3, DNAH2, DNAI4, DNAH7, DNAH5, DNAI2, DNAH12, DRC2

Further genes annotated to more specific terms (6):
DNAH9, DNAH1, DNAH3, DNAAF19, DYNC1I2, DNAI1
